# ZNF846 (zinc finger protein 846)

Organism: Homo sapiens
Source: ChEA3 tissue library, pancreas
Content: genes co-expressed with the factor in samples of this tissue

Co-expressed genes (300):
C8orf44, TRMT10B, WDR83, CRYZL1, CCDC159, TEN1-CDK3, ZNF7, ZNF563, DUSP28, TRIM13, ARL17B, TAS2R4, SWSAP1, AL353898.1, RP11-468E2.4, COX19, TRNAU1AP, GUSBP2, ZNF345, ZNF226, CLNK, FHIT, TRIM52, GUSBP3, COQ4,
RPSAP36, RP11-229P13.2, MRPS25, ELMOD3, AAMDC, STAG3L2, CTD-2521M24.4, CH17-472G23.2, PPP1R3E, ANKRD39, VMAC, ZNF283, NSUN5P2, PTCD1, FAM133B, RP11-1264N5.1, SIRT5, LA16C-431H6.6, CENATAC, HSCB, GPR82, DHRS1, RP11-270M14.1, UBE2Q2P1, RPAIN,
SLC71A3P, C3orf62, NKAP, RP11-33B1.1, STAG3L3, ECHDC2, CATSPER2, ZNF567, ZMYM5, RP11-644F5.10, FTLP6, TMEM80, AC110926.4, ZNF713, AP4M1, HSD11B1L, RP3-449O17.1, NBR2, PRR4, UBXN11, AL049794.1, OSGEP, RP11-44D5.1, PHKG1, AC027612.6,
ZSWIM7, SMIM8, DAND5, RSBN1L, NUP42, MGC2752, CTC-539A10.7, ZC3H8, ZFP14, PAM16, TMEM52B, AMT, MTFMT, ZNF169, AP006285.1, AP006285.2, FYRD1, ETFBKMT, POLR2J3, MAGIX, RP11-574K11.31, PHYKPL, RP11-43F13.1, ZNF16, ENDOV,
SCIMP, NOL12, EXOG, MAP1LC3C, CFHR1, MITD1, COA5, LIPT1, RP11-454F8.2, TUBG2, RNPC3, RPS6P20, PRICKLE4, C2orf68, NFKBID, RP11-252A24.2, ZNF789, NME6, NEIL1, YWHAQP5, LSM8, RP11-380G5.3, ZBTB8A, RSRP1, MPLKIP,
ATAD3C, HOOK2, LRMDA, LRRD1, TMEM234, TSGA10, PCDH11Y, SNRNP35, ODAPH, AC111200.2, ANKRD54, COA8, AC004953.1, SPACA9, ARMCX7P, ELOCP33, CCDC174, C2orf92, RAD9A, TMEM219, VPS28, ZNG1E, FSAF1, DOCK8-AS1, EXD1,
FBXO22, CCDC57, SUMO4, ATP6AP1L, CIRSR, IDNK, THUMPD2, IL40, ZDHHC24, UPF3A, RP11-124L9.1, WNT9B, ZNF875, PSMG4, HYPK, NKTR, TTC21A, LRRC37BP1, DMAP1, RP11-124D2.7, WDR73, ZNF90, RMND5B, C19orf25, DNAJC5B,
CTD-2192J16.22, OXLD1, DFFB, RP11-231P20.6, DNAJC4, THEM4, NSRP1, CYP20A1, NME3, RBM22P2, CDH12P2, TRPT1, USE1, SPDYE5, SCAND2P, RAB40B, LRTOMT, REX1BD, KCNMB3, CCDC28B, CARD19, SETD4, ZNF250, SDCCAG8, LUC7L,
A1BG, LSM7, MED28, JOSD2, ZNF440, RP13-130D24.1, PMF1, METTL22, CNBD2, NEK8, ARIH2OS, TIPE3, CEACAM22P, IHO1, MRNIP, RP5-961K14.2, TRAPPC2, ACYP2, AC006978.6, SETD6, RP11-434D12.1, RP9P, LRRC28, P2RX5-TAX1BP3, INGX,
ABHD1, MTCO1P25, ZNF544, PHKG2, MPHOSPH8, MTIF3, BNIP3P28, RP11-2I17.1, ARSG, OFD1, MINAR2, SHFL, QTRT1, RHBDL2, FAM177A1, LINC00674, IFT22, PMCHL1, TRAPPC6A, ZNF785, ZNF337, AIMP1P1, IZUMO2, CCDC24, HMGB1P39,
PNISR, RAB4B, RP11-209M4.1, OARD1, SPRYD4, SPACA6, ZNF716, TMEM191C, ZNF814, ZNF829, ANKDD1A, CHKB-CPT1B, COA1, SPATA33, RP5-867C24.1, RP11-648O15.1, TMEM134, SLC2A11, ZNF497, CCDC142, ZBTB3, MYCBPAP, TTLL3, LIAS, PIGBOS1,
CWC25, BAZ2B, UBE2Q2P2, RP11-58E21.1, KATNBL1, TVP23C, SERF1A, FRG1HP, IFT20, MKNK1, CARF, SPDYE16, ARL16, TATDN3, FMC1, DNAJC17, NUDT22, ZNF321P, AK1, ZNF620, TMEM266, CTB-159G17.3, CLEC3A, RP11-1277A3.2, MPPE1
